lymphocyte chemotaxis
Canis lupus familiaris, Gene Ontology annotations

The directed movement of a lymphocyte in response to an external stimulus.

Identifier: GO:0048247
Parent terms: is a leukocyte chemotaxis; is a lymphocyte migration
Child terms with annotated genes: T cell chemotaxis (9); B cell chemotaxis (3)
Aspect: biological process
Evidence codes: IEA electronic annotation; ISS sequence or structural similarity

Genes annotated directly (1):
- CCL3 (chemokine (C-C motif) ligand 3): involved in, ISS

Genes annotated directly: involved in, IEA (6):
CKLF, CXCL16, CXCL17, GPR15LG, GPR25, MSMP

Further genes annotated to more specific terms (10):
CXCL10 GAS6 CCL26 PLEC SLC12A2 CCR2 HSD3B7 GPR183 CXCL11 CXCL13
